Macroautophagy R-HSA-1632852
Homo sapiens, Enrichr library Reactome 2022

Set type: genes taking part in a curated pathway
Resource: https://reactome.org/download-data

Genes (114):
- AMBRA1 (autophagy and beclin 1 regulator 1)
- ARL13B (ARF like GTPase 13B)
- ATG10 (autophagy related 10)
- ATG101 (autophagy related 101)
- ATG12 (autophagy related 12)
- ATG13 (autophagy related 13)
- ATG14 (autophagy related 14)
- ATG16L1 (autophagy related 16 like 1)
- ATG3 (autophagy related 3)
- ATG4A (autophagy related 4A cysteine peptidase)
- ATG4B (autophagy related 4B cysteine peptidase)
- ATG4C (autophagy related 4C cysteine peptidase)
- ATG4D (autophagy related 4D cysteine peptidase)
- ATG5 (autophagy related 5)
- ATG7 (autophagy related 7)
- ATG9A (autophagy related 9A)
- ATG9B (autophagy related 9B)
- ATM (ATM serine/threonine kinase)
- BECN1 (beclin 1)
- CETN1 (centrin 1)
- CFTR (CF transmembrane conductance regulator)
- CHMP2A (charged multivesicular body protein 2A)
- CHMP2B (charged multivesicular body protein 2B)
- CHMP4B (charged multivesicular body protein 4B)
- CHMP4C (charged multivesicular body protein 4C)
- CHMP6 (charged multivesicular body protein 6)
- CHMP7 (charged multivesicular body protein 7)
- CSNK2A2 (casein kinase 2 alpha 2)
- CSNK2B (casein kinase 2 beta)
- DYNC1H1 (dynein cytoplasmic 1 heavy chain 1)
- DYNC1I1 (dynein cytoplasmic 1 intermediate chain 1)
- DYNC1I2 (dynein cytoplasmic 1 intermediate chain 2)
- DYNC1LI1 (dynein cytoplasmic 1 light intermediate chain 1)
- DYNC1LI2 (dynein cytoplasmic 1 light intermediate chain 2)
- DYNLL1 (dynein light chain LC8-type 1)
- DYNLL2 (dynein light chain LC8-type 2)
- EPAS1 (endothelial PAS domain protein 1)
- FUNDC1 (FUN14 domain containing 1)
- GABARAP (GABA type A receptor-associated protein)
- GABARAPL1 (GABA type A receptor associated protein like 1)
- GABARAPL2 (GABA type A receptor associated protein like 2)
- HDAC6 (histone deacetylase 6)
- HSF1 (heat shock transcription factor 1)
- HSP90AA1 (heat shock protein 90 alpha family class A member 1)
- HSPA8 (heat shock protein family A (Hsp70) member 8)
- IFT88 (intraflagellar transport 88)
- LAMTOR1 (late endosomal/lysosomal adaptor, MAPK and MTOR activator 1)
- LAMTOR2 (late endosomal/lysosomal adaptor, MAPK and MTOR activator 2)
- LAMTOR3 (late endosomal/lysosomal adaptor, MAPK and MTOR activator 3)
- LAMTOR4 (late endosomal/lysosomal adaptor, MAPK and MTOR activator 4)
- LAMTOR5 (late endosomal/lysosomal adaptor, MAPK and MTOR activator 5)
- MAP1LC3A (microtubule associated protein 1 light chain 3 alpha)
- MAP1LC3B (microtubule associated protein 1 light chain 3 beta)
- MAP1LC3C (microtubule associated protein 1 light chain 3 gamma)
- MFN1 (mitofusin 1)
- MFN2 (mitofusin 2)
- MLST8 (MTOR associated protein MLST8)
- MTERF3 (mitochondrial transcription termination factor 3)
- MTMR14 (myotubularin related protein 14)
- MTMR3 (myotubularin related protein 3)
- MTOR (mechanistic target of rapamycin kinase)
- NBR1 (NBR1 autophagy cargo receptor)
- PARK7 (Parkinsonism associated deglycase)
- PCNT (pericentrin)
- PEX5 (peroxisomal biogenesis factor 5)
- PGAM5 (PGAM family member 5, mitochondrial serine/threonine protein phosphatase)
- PIK3C3 (phosphatidylinositol 3-kinase catalytic subunit type 3)
- PIK3R4 (phosphoinositide-3-kinase regulatory subunit 4)
- PINK1 (PTEN induced kinase 1)
- PLIN2 (perilipin 2)
- PLIN3 (perilipin 3)
- PRKAA1 (protein kinase AMP-activated catalytic subunit alpha 1)
- PRKAA2 (protein kinase AMP-activated catalytic subunit alpha 2)
- PRKAB1 (protein kinase AMP-activated non-catalytic subunit beta 1)
- PRKAB2 (protein kinase AMP-activated non-catalytic subunit beta 2)
- PRKAG1 (protein kinase AMP-activated non-catalytic subunit gamma 1)
- PRKAG2 (protein kinase AMP-activated non-catalytic subunit gamma 2)
- PRKAG3 (protein kinase AMP-activated non-catalytic subunit gamma 3)
- PRKN (parkin RBR E3 ubiquitin protein ligase)
- RB1CC1 (RB1 inducible coiled-coil 1)
- RHEB (Ras homolog, mTORC1 binding)
- RNF103-CHMP3 (RNF103-CHMP3 readthrough)
- RPS27A (ribosomal protein S27a)
- RPTOR (regulatory associated protein of MTOR complex 1)
- RRAGA (Ras related GTP binding A)
- RRAGB (Ras related GTP binding B)
- RRAGC (Ras related GTP binding C)
- RRAGD (Ras related GTP binding D)
- SLC38A9 (solute carrier family 38 member 9)
- SQSTM1 (sequestosome 1)
- SRC (SRC proto-oncogene, non-receptor tyrosine kinase)
- TOMM20 (translocase of outer mitochondrial membrane 20)
- TOMM22 (translocase of outer mitochondrial membrane 22)
- TOMM40 (translocase of outer mitochondrial membrane 40)
- TOMM5 (translocase of outer mitochondrial membrane 5)
- TOMM6 (translocase of outer mitochondrial membrane 6)
- TOMM7 (translocase of outer mitochondrial membrane 7)
- TOMM70 (translocase of outer mitochondrial membrane 70)
- TSC1 (TSC complex subunit 1)
- TSC2 (TSC complex subunit 2)
- UBA52 (ubiquitin A-52 residue ribosomal protein fusion product 1)
- UBB (ubiquitin B)
- UBC (ubiquitin C)
- UBE2N (ubiquitin conjugating enzyme E2 N)
- UBE2V1 (ubiquitin conjugating enzyme E2 V1)
- ULK1 (unc-51 like autophagy activating kinase 1)
- USP30 (ubiquitin specific peptidase 30)
- UVRAG (UV radiation resistance associated)
- VCP (valosin containing protein)
- VDAC1 (voltage dependent anion channel 1)
- WDR45 (WD repeat domain 45)
- WDR45B (WD repeat domain 45B)
- WIPI1 (WD repeat domain, phosphoinositide interacting 1)
- WIPI2 (WD repeat domain, phosphoinositide interacting 2)
